Transcription factor: ZBTB8A (zinc finger and BTB domain containing 8A)
Species: Homo sapiens
Database: ChEA3 tissue library, upper GI
Content: genes co-expressed with the factor in samples of this tissue

Co-expressed genes (300):
CCDC144BP GCM1 RAB2B CACNA1A FBXO15 CCNDBP1 TPRXL ZNF556 TFDP2 SLC25A37 L2HGDH MYO15A PIAS2 PCDHB1 RBM22P2 ZNHIT1 FBXL18 PRRG3 TRABD2A NEUROD2 PGBD4 ZNF268 SCIN ZNF26 ZNF397
RP11-266L9.1 SPMIP3 MCF2L2 RP11-749H20.3 CFAP69 SCYL3 GPM6A AMY1A NPM1P40 TTC7B BPIFC EEF1DP4 HBBP1 CTD-2062F14.2 SYT14 SRGAP1 ORC6 RIC8B KB-1980E6.2 MMS22L CCDC169 RP11-290O12.1 ASB3 ZNF280B CHST12
NTAN1P3 GCNT4 SDC3 C2CD3 RILPL1 NF1P9 AC006509.7 SCLY IQCF3 NRBF2P3 SAG KRTAP5-7 PPM1N NTNG1 MSR1 LMOD3 C2orf15 DCD SHOX FADS3 NUGGC LCMT2 ZNF557 ITGAX SLC2A4
C11orf21 ZNF414 KLF1 ZNF37BP HBQ1 WDPCP RP11-1084J3.1 KRT90P TTC39C SPDYE22P TPH1 FOXP1 PLA2G4C PRDM13 AC109486.1 ZC3H11D USP8 REL ATAD3C ACBD7 HNRNPA1P54 ZNF70 RP11-229P13.2 GAPDHP76 ZNF121
MIMS1 ACSM4 PLCE1 MIA2 MYOG CARD8 ADAMTS4 RP11-484L7.1 ZNF7 TRMT112P6 KLLN SLC3A1 RP11-93O17.2 PLD5 SPATA17 ALAS2 PAICSP4 RHAG NABP1 KCNJ3 TCAF2 CPEB1 CDKL5 TMEM212 RP11-325O24.5
GSTM3 GYPB ZSWIM1 CR1L MTO1 RP11-32P22.1 TRIM41 ZBTB8B AP002962.1 ADAMTSL3 SERPINI1 PPIAP31 MMAB YIPF4 AC073333.1 GABBR2 RAD51C ZNF100 HEPACAM WIPF3 TFPI PTGIR FSIP2 KLHL34 PLEKHA3
OPHN1 TTC39B RP11-617J18.1 RP5-994D16.11 AHSP PLA2G2C RP11-453D16.2 HMBS PHOSPHO1 RPSAP48 SLX4IP GPR137C ARID3A RP11-38O23.4 SINHCAFP3 PARP15 FCRL5 MIXL1 GNRHR2 FAM228B AC008810.1 AL135745.1 LRTM1 KLRD1 IGHVII-30-43
CICP11 MAB21L3 SPTLC3 GNGT2 CCNI2 IL5RA PARD6B PPARA RIT1 BICC1 GBP1P1 ESRRB PCDHA4 CRB1 AVL9 SLC25A39 TMEM14B ASTN2 RPGRIP1 SZT2 SCD5 XAF1 AC002543.2 GYG2P1 SLC60A2P1
CYSLTR1 CPB1 SRD5A1 CYP46A1 DMRT2 EPB42 USF1 RP11-334E6.2 CADPS TMPRSS9 RP11-354K4.1 HLA-DQA1 NR6A1 HADHAP1 RP11-154D6.2 PCDHGA10 RUNDC3A RP11-628J14.1 RP11-179A10.2 DDHD1 IREB2 OSBPL6 ME2 SULT1A1 RIC3
CFAP54 ALOX12P2 PCNX2 SLC30A7 SLC13A5 ZNF83 DPPA4 TOX4 ZNF527 GYPA TMTC3 GDPGP1 TMEM45A HMGN1P14 ZNF426 ACSM2A ZNF688 SOCS2 ARHGEF26 RPAP2 KCNJ15 LRRC69 TMEM91 PLIN5 RNASEH2B
CCDC122 NEDD4 RHD TMEM106B LIN52 IFI44L CDIN1 HERC2P8 TSPAN32 SRGAP2B MTHFD2P1 OR9Q1 CLN5 RP11-428L21.2 PDGFA CDH6 SENP5 COX7B RP11-113I24.1 ZBTB20 ADAM17 SLITRK2 GRIN2A TIMM50 TNFRSF9
FAM107A RP11-24B13.2 PAX5 SPATA6L ITK INTU GTF2IP13 B3GAT2 MIPOL1 TTC19 SLC35E3 HTN1 SHISA9 MIMS2 KYNU ADAM32 ORAI2 TCTN1 BMPR1B PRCP SLC25A48 MOGAT3 APOOL FTO HERC2P5
